GO term: regulation of type I interferon-mediated signaling pathway
Species: Mus musculus
Database: Gene Ontology annotations
Description: Any process that modulates the rate, frequency or extent of a type I interferon-mediated signaling pathway.
Identifier: GO:0060338
Synonyms: regulation of type I interferon-mediated signalling pathway
Parent terms: is a regulation of cytokine-mediated signaling pathway; is a regulation of innate immune response
Regulates: regulates type I interferon-mediated signaling pathway
Child terms with annotated genes: negative regulation of type I interferon-mediated signaling pathway (27); positive regulation of type I interferon-mediated signaling pathway (21)
Aspect: biological process
Evidence codes: IBA biological aspect of ancestor; ISO sequence orthology

Genes annotated directly (1):
- Cdc37 (cell division cycle 37): acts upstream of or within, ISO PMID:16280321 | involved in, IBA

Further genes annotated to more specific terms (46):
Adar, Cactin, Cnot7, Dcst1, Eif4e2, Fadd, Gigyf2, Ikbke, Irf3, Irf7, Isg15, Lsm14a, Mavs, Mettl3, Mmp12, Mul1, Nlrc5, Oas1a, Oas1c, Oas1d, Oas1e, Oas1f, Oas1h, Oas3, Ptpn2,
Rbm47, Rnf185, Rnf220, Samhd1, Smim30, Stat2, Sting1, Tbk1, Trex1, Trim41, Trim56, Trim6, Ttll12, Ube2k, Usp18, Usp27x, Usp29, Wnt5a, Ythdf2, Ythdf3, Zbp1
